AZAPETINE
Homo sapiens, Probes & Drugs

Targets (6):
- ADRA2A (adrenoceptor alpha 2A): biochemical pActivity 5.38
- ADRA2C (adrenoceptor alpha 2C): biochemical pActivity 5.38
- ADRA1B (adrenoceptor alpha 1B): biochemical pActivity 6.96
- ADRA1D (adrenoceptor alpha 1D): biochemical pActivity 6.96
- ADRA2B (adrenoceptor alpha 2B): biochemical pActivity 5.38
- ADRA1A (adrenoceptor alpha 1A): biochemical pActivity 6.96
